# tryptophan degradation VIII (to tryptophol)

Organism: Saccharomyces cerevisiae
Source: YeastCyc, ConsensusPathDB

Genes (12):
- ARO10 (phenylpyruvate decarboxylase ARO10)
- ADH3 (alcohol dehydrogenase ADH3)
- ADH2 (alcohol dehydrogenase ADH2)
- ADH1 (alcohol dehydrogenase ADH1)
- SFA1 (bifunctional alcohol dehydrogenase/S-(hydroxymethyl)glutathione dehydrogenase)
- ARO8 (bifunctional 2-aminoadipate transaminase/aromatic-amino-acid:2-oxoglutarate transaminase)
- ADH5 (alcohol dehydrogenase ADH5)
- PDC1 (indolepyruvate decarboxylase 1)
- ARO9 (aromatic-amino-acid:2-oxoglutarate transaminase)
- PDC6 (indolepyruvate decarboxylase 6)
- PDC5 (indolepyruvate decarboxylase 5)
- ADH4 (alcohol dehydrogenase ADH4)
